# protein C inhibitor-PLAT complex

Organism: Homo sapiens
Source: Gene Ontology annotations
Aspect: cellular component
Evidence codes: IDA direct assay

A heterodimeric protein complex that contains protein C inhibitor (SERPINA5) and tissue-type plasminogen activator (PLAT); formation of the complex inhibits the serine protease activity of tissue-type plasminogen activator.

Genes annotated directly (1):
- SERPINA5 (serpin family A member 5): part of, IDA PMID:10340997

Identifier: GO:0036026
Synonyms: PCI-PLAT complex; plasma serine protease inhibitor-PLAT complex; protein C inhibitor-tissue-type plasminogen activator complex; protein C inhibitor-tPA complex; serpin A5-PLAT complex; SERPINA5-PLAT complex
Parent terms: is a serine protease inhibitor complex
